Organism: Homo sapiens
Source: Enrichr library Enrichr Users Contributed Lists 2020
Set type: gene lists contributed by users
Resource: https://maayanlab.cloud/Enrichr

Genes (12):
- ATP11A (ATPase phospholipid transporting 11A)
- DIP2C (DIP2 acetate--CoA ligase C (putative))
- GALNT9 (polypeptide N-acetylgalactosaminyltransferase 9)
- GNAS (GNAS complex locus)
- HDAC4 (histone deacetylase 4)
- INPP5A (inositol polyphosphate-5-phosphatase A)
- MCF2L (MCF.2 cell line derived transforming sequence like)
- PRDM16 (PR/SET domain 16)
- SORCS2 (sortilin related VPS10 domain containing receptor 2)
- TBCD (tubulin folding cofactor D)
- TNXA (tenascin XA (pseudogene))
- TNXB (tenascin XB)

Set: 756hb
